Gene group: Fructose-1,6-bisphosphatases (FBP)
Species: Homo sapiens
Database: HGNC gene groups
Description: Fructose bisphosphatase ( EC 3.1.3.11 ) is an enzyme that converts fructose-1,6-bisphosphate to fructose 6-phosphate in gluconeogenesis and the Calvin cycle which are both anabolic pathways. Fructose bisphosphatase catalyses the reverse of the reaction which is catalysed by phosphofructokinase in glycolysis.
Identifier: HGNC group 1075
Parent terms: subgroup of Sugar phosphatases

Members (2):
- FBP1 (fructose-bisphosphatase 1)
- FBP2 (fructose-bisphosphatase 2)
